Phenotype: abnormal pronephric nephrostome morphology
Species: Xenopus laevis
Database: Xenbase phenotype annotations
Description: Any unspecified morphological anomaly of the pronephric nephrostome, such as, for example, abnormal shape or colour.
Identifier: XPO:0102132
Synonyms: abnormal morphology of pronephric nephrostome

Genes whose perturbation gives this phenotype (2):
- dnmbp.L (dynamin binding protein L homeolog): morpholino injection PMID:30863317
- dnmbp.S (dynamin binding protein S homeolog): morpholino injection PMID:30863317
